GO Biological Process 2018
Organism: Danio rerio
Source: FishEnrichr
Each entry lists genes annotated to a Gene Ontology biological process.

## negative regulation of phosphate metabolic process (GO:0045936)
Genes: inpp5ka, inpp5kb, cdkn1bb, ankle2, cdkn1ca, cdkn1ba, cdkn1cb

## regulation of ER to Golgi vesicle-mediated transport by GTP hydrolysis (GO:0090113)
Genes: sec23a, sec23b, sar1ab, sar1b, preb

## L-serine metabolic process (GO:0006563)
Genes: cbsa, cbsb, si:ch73-263o4, psat1, sdsl, psph

## regulation of systemic arterial blood pressure by norepinephrine-epinephrine (GO:0001993)
Genes: taar19t, adrb1, adrb3a, adrb2a, adrb3b, adrb2b

## vasodilation (GO:0042311)
Genes: taar19t, adrb1, adrb3a, adrb2a, adrb3b, adrb2b

## serine family amino acid biosynthetic process (GO:0009070)
Genes: tha1, sephs1, sephs3, psat1, psph

## apoptotic nuclear changes (GO:0030262)
Genes: endog, dffb, zgc:110269, dnase2, dnase2b, LOC103910196, fen1, dicer1

## synaptic vesicle budding (GO:0070142)
Genes: dnm3a, dnm2a, dnm1a, dnm1b, ap3d1

## negative regulation of synaptic transmission (GO:0050805)
Genes: LOC571043, drd3, drd4a, slc24a1, drd4-rs, slc24a2b

## regulation of cholesterol storage (GO:0010885)
Genes: pparaa, pparab, ppardb, pparg, pparda

## negative regulation of lipid storage (GO:0010888)
Genes: pparaa, pparab, ppardb, pparg, pparda

## purine-containing compound biosynthetic process (GO:0072522)
Genes: gart, mthfd1l, prps1b, prps1a, mthfd1b, prpsap1, prpsap2

## centromere complex assembly (GO:0034508)
Genes: cenpw, si:ch211-161h7, pole3, mis12, oip5, nasp, mis18a

## small nucleolar ribonucleoprotein complex assembly (GO:0000491)
Genes: shq1, ruvbl1, ruvbl2, pih1d1, pih1d2, nufip1

## purine nucleotide metabolic process (GO:0006163)
Genes: gart, prps1b, prps1a, prpsap1, prpsap2

## polyphosphate metabolic process (GO:0006797)
Genes: bnipl, bnip2, prune1, prune2, atcayb, atcaya

## negative regulation of protein polymerization (GO:0032272)
Genes: kank4, kank1b, kank1a, inpp5jb, kank3, kank2

## negative regulation of cytoskeleton organization (GO:0051494)
Genes: kank4, kank1b, kank1a, kank3, kank2

